Organism: Mus musculus
Source: MSigDB 2026.2.Mm, GO biological process

Members (49):
Upp2, Gda, Nt5c3, Upp1, Tyms, Rrm2, Tymp, Ada, Cmpk2, Adk, Nme1, Dut, Dtymk, Nme3, Nudt15, Tbpl1, Nudt16, Nt5m, Dctpp1, Nt5c, Itpa, Dguok, Uox, Dpyd, Cda,
Dpys, Dnph1, Dck, Tk2, Ak3, Nme2, Urah, Upb1, Nudt18, Samhd1, Cdadc1, Urad, Cmpk1, Pnp, Nt5c1a, Rrm2b, Shmt1, Nt5c2, Oga, Dctd, Guk1, Xdh, Tk1, Rrm1

Set: GOBP_2_DEOXYRIBONUCLEOTIDE_METABOLIC_PROCESS
2'-deoxyribonucleotide metabolic process
Exact source: GO:0009394
